Compound: CEFDINIR
Species: Homo sapiens
Database: Probes & Drugs

Targets (15):
- MEX-5: biochemical pActivity 4.48
- MPO (myeloperoxidase): inhibitor
- CNR1 (cannabinoid receptor 1): biochemical pActivity 4.8
- MRCA: inhibitor; drug target
- PBP3: inhibitor
- MRCB: inhibitor; drug target
- MRDA: inhibitor; drug target
- PENA: inhibitor
- DACA: inhibitor; drug target
- POS-1: biochemical pActivity 4.3
- FTSI: inhibitor; drug target
- ABCC4 (ATP binding cassette subfamily C member 4 (PEL blood group)): cellular pActivity 4.94
- CTDSP1 (CTD small phosphatase 1): biochemical pActivity 5.35
- DACC: inhibitor; drug target
- DACB: inhibitor; drug target
